# symmetric cell division

Organism: Bos taurus
Source: Gene Ontology annotations
Aspect: biological process
Evidence codes: IEA electronic annotation

Cell division in which both daughter cells are of the same type.

Genes annotated directly (1):
- SAPCD2 (suppressor APC domain containing 2): involved in, IEA

Identifier: GO:0098725
Parent terms: is a cell division
